Gene list: PMC8519939-41525 2021 248 MOESM3 ESM.xlsx-Down Cluster 1 Vs 3-Ensembl Gene ID
Species: Homo sapiens
Database: Enrichr library Rummagene signatures
Study: PMC8519939
Set type: gene sets mined from supplementary tables of open-access papers
Resource: https://rummagene.com/

Labelled down (733):
ABCC2, ACAT1, ACOT7, ACSL3, ACTR1A, ADA, ADI1, ADM, AHCY, AHI1, AIMP1, AK6, AKAP12, AKR1B1, AKR1B10, AKR1B15, AKR1C1, AKR1C2, AKR1C3, AKR1C4, ALDH3A1, ALDH3A2, ALYREF, AMIGO2, ANAPC11,
ANAPC13, ANLN, APEX1, APRT, AQR, ARID2, ARL3, ARPC5L, ARPP19, ASAP1, ASPM, ATOX1, ATP1B3, ATP2B1, ATP5MC1, ATP5MC2, ATP5MC3, ATP5ME, ATP5MF, ATP5MG, ATP5MGL, ATP5PF, ATP5PO, ATP6V1D, AURKA,
AURKAIP1, AURKB, AXL, AZIN1, BAG2, BASP1, BCAT1, BCCIP, BIRC5, BLOC1S2, BOLA2, BOLA2B, BRCA2, BRIX1, BUB1, BUB1B, BUB3, C1QBP, CACYBP, CAD, CALM1, CALM2, CAV1, CAV2, CBR1,
CCDC88A, CCNA2, CCNB1, CCNB2, CCND3, CCT2, CCT4, CCT5, CCT7, CCT8, CDC123, CDC16, CDC20, CDC25B, CDC26, CDCA3, CDKN3, CEBPG, CENPE, CENPF, CENPK, CENPX, CEP55, CFD, CHCHD4,
CHEK1, CHMP5, CHORDC1, CIAO1, CIAO2A, CIAPIN1, CINP, CISD2, CKAP2, CKAP5, CKS1B, CKS2, CLNS1A, CLSPN, CLTA, CLTC, CNTN1, COA4, COA6, COA8, COIL, COMMD1, COMMD3, COPS3, COPS5,
COPS6, COPS8, COPS9, COTL1, COX14, COX17, COX5A, COX5B, COX6B1, COX7A2L, COX7B, COX8A, COXFA4, CPNE3, CPSF2, CRNKL1, CRTAP, CSNK2A1, CSNK2A3, CTPS1, CTSL, CTSV, CUL4A, CUTC, CYC1,
CYCS, CYFIP1, DBF4, DCAF13, DCTPP1, DDX1, DDX23, DDX39A, DEK, DENR, DERA, DERL2, DHX29, DIS3L, DKC1, DKK1, DLD, DLGAP5, DLL3, DNAJA1, DNM1L, DOCK10, DOCK5, DPYSL2, DTYMK,
DUT, DYNC1LI1, DYNLL1, ECHDC1, ECHS1, ECI2, ECPAS, EEF1E1, EIF2AK4, EIF2B2, EIF2B4, EIF2S1, EIF3G, EIF3H, EIF3J, EIF3K, EIF4A3, EIF4H, EIF5A, EIF5AL1, EMG1, ENY2, ERCC1, ESCO2, EXOSC1,
EXOSC2, EXOSC3, EXOSC5, EXOSC8, F2R, FABP5, FABP5P3, FADS1, FAN1, FANCI, FBXO17, FBXO5, FEN1, FEZ2, FIS1, FKBP1A, FKBP1C, FSCN1, FUCA2, G6PD, GABRB3, GADD45GIP1, GAPDH, GART, GCLC,
GCLM, GEMIN6, GEMIN7, GGH, GINS1, GINS2, GLA, GLRX2, GLRX3, GLRX5, GNA13, GNG11, GNPDA1, GPX4, GRHPR, GRPEL1, GSTO1, GTF2A2, GTF2H5, GTF3A, GTF3C6, GUF1, GYG1, H4C1, H4C11,
H4C12, H4C13, H4C14, H4C15, H4C16, H4C2, H4C3, H4C4, H4C5, H4C6, H4C8, H4C9, HACD1, HACD3, HAUS1, HBS1L, HELLS, HIKESHI, HJURP, HMGA2, HMGB1, HMGB3, HMMR, HNRNPC, HNRNPCL1,
HNRNPCL2, HNRNPCL4, HNRNPR, HORMAD1, HPGD, HSPA8, HSPB1, HSPE1, IARS1, IDH3B, IFITM2, IFITM3, IGF2BP1, IGFBP4, IGFBP6, ILF2, IMMT, IMPDH2, INA, IPO5, ISCA1, ISCA2, ISCU, ITGB1BP1, ITPA,
KGD4, KIF18A, KIF20B, KIF4A, KIF4B, KNL1, KNSTRN, KPNA2, KPNA3, KRT81, KYNU, LAMTOR1, LARP4, LAS1L, LDHB, LEO1, LGALS1, LOXL2, LRR1, LSM10, LSM3, LSM4, LSM5, LSM7, LTV1,
LYAR, LYPLA1, LYRM4, MAD2L1, MAGOHB, MAP1B, MAPK6, MAPKAP1, MCM10, MCM4, MCM5, MCM6, MCM7, MCMBP, MCMDC2, MDH1, MDH2, ME1, MELK, METTL16, METTL5, MFF, MICOS13, MIS18BP1, MPHOSPH6,
MRPL1, MRPL11, MRPL12, MRPL13, MRPL15, MRPL17, MRPL18, MRPL19, MRPL20, MRPL21, MRPL22, MRPL24, MRPL27, MRPL33, MRPL34, MRPL35, MRPL36, MRPL39, MRPL40, MRPL41, MRPL42, MRPL43, MRPL51, MRPL52, MRPL57,
MRPL58, MRPS10, MRPS12, MRPS16, MRPS18C, MRPS2, MRPS21, MRPS23, MRPS25, MRPS26, MRPS33, MRPS34, MRPS35, MRPS5, MRPS6, MRPS7, MRTO4, MSH6, MSRB3, MT1X, MT2A, MTHFD2, MTIF2, MYO5A, NAA11,
NAE1, NBN, NCAPG2, NCBP1, NCOR1, NDUFA1, NDUFA11, NDUFA12, NDUFA6, NDUFA8, NDUFA9, NDUFAF2, NDUFAF4, NDUFAF8, NDUFB1, NDUFB10, NDUFB2, NDUFB4, NDUFB6, NDUFB7, NDUFB8, NDUFB9, NDUFC1, NDUFS3, NDUFS5,
NDUFS6, NDUFS8, NDUFV3, NEDD8, NFU1, NHP2, NIFK, NME1, NME4, NOL8, NOP10, NPM1, NQO1, NRCAM, NSFL1C, NSMCE3, NSMCE4A, NT5C, NUDC, NUDT1, NUP107, NUSAP1, NUTF2, NXT1, ODC1,
ORC3, ORC5, PA2G4, PAFAH1B1, PAICS, PAK1IP1, PARK7, PARPBP, PBK, PBX3, PCBP2, PCDH9, PCNA, PDAP1, PDCL3, PDE4D, PDHB, PDZD11, PEMT, PEPD, PFAS, PFDN5, PFN1, PGAM1, PGAM4,
PGD, PHB2, PIN1, PLCB4, PMP22, PNPT1, POLD2, POLE3, POLE4, POLR2E, POLR2G, POLR2I, POLR2J, POLR2J2, POLR2J3, POLR2K, POLR2L, POLR3K, POMP, PON2, PON3, POP4, POP5, POP7, PPHLN1,
PPIE, PRDX1, PRDX3, PRDX4, PRIM1, PRKDC, PRMT3, PRNP, PRPF8, PRSS23, PSAT1, PSMA3, PSMA4, PSMB1, PSMB5, PSMB6, PSMB7, PSMC2, PSMC3, PSMC4, PSMC5, PSMC6, PSMD1, PSMD11, PSMD12,
PSMD14, PSMD5, PSMD7, PSMD8, PSMF1, PSMG1, PSMG4, PTGR1, PTS, PTTG1, PTTG2, PTTG3P, RAB10, RAB18, RAB2A, RAB31, RAB34, RAD51C, RAN, RANBP1, RARS1, RBX1, RDX, RECQL, REXO2,
RFC2, RFC3, RFLNB, RGS10, RGS17, RGS20, RNASEH2B, RPA1, RPA2, RPF2, RPL18A, RPL21, RPL23A, RPL26, RPL26L1, RPL30, RPL36, RPL38, RPL6, RPL7, RPL7A, RPP30, RPP40, RPS15, RPS16,
RPS19, RPS20, RPS25, RPS27A, RPS27L, RPS29, RPS4X, RPS6KB1, RPS9, RPUSD3, RRM2, RRM2B, RRS1, RTF1, RWDD1, SBDS, SCAF11, SCD, SCO1, SDCBP, SDHAF3, SDHB, SEC61B, SEMA3C, SERPINB6,
SERPINE1, SET, SETSIP, SHLD2, SIVA1, SKA2, SLBP, SLC25A11, SLC25A13, SLC25A5, SLC39A10, SLC5A6, SLF2, SLIRP, SMARCA1, SMC1A, SMC2, SMC3, SMC6, SMURF2, SNAPC5, SNRPB, SNRPD1, SNRPD2, SNRPE,
SNRPF, SNRPG, SNRPGP15, SNW1, SOD1, SPDL1, SQSTM1, SRP14, SRP72, SRSF2, SRSF7, SSB, SSBP1, SSNA1, STMN1, STOML2, STRAP, STX8, STXBP4, SUMO2, SUPT16H, TACC2, TAF1B, TAF9, TARBP2,
TARS1, TCEA1, TCOF1, TFDP1, TFDP3, TGS1, TIMELESS, TIMM10, TIMM13, TIMM17A, TIMM22, TIMM23, TIMM23B, TIMM50, TIMM8A, TIMM8B, TIMP1, TIPIN, TJP1, TK1, TMEM126A, TMEM126B, TMEM14A, TMEM18, TMOD3,
TMX1, TNFRSF1A, TNPO1, TOR1A, TPI1, TPX2, TRAF3, TRAPPC4, TRIAP1, TRIML2, TRIP13, TRMT112, TTK, TTL, TUBA1A, TUBB2A, TUBG1, TUBGCP5, TWF1, TXN, TXNDC17, TXNDC9, TXNL4A, UBA52, UBB,
UBE2A, UBE2C, UBE2E2, UBE2K, UBE2N, UBE2NL, UBE2T, UBE2V2, UBE3A, UBQLN1, UCHL1, UGDH, UMPS, UPF3A, UPP1, UQCC2, UQCRB, VCP, VIM, VKORC1L1, VRK1, WDR76, WNK1, XPO1, XRN2,
YWHAE, YWHAG, YWHAQ, YWHAZ, ZC3H14, ZNRD2, ZWILCH, ZWINT
